GO term: L-threonylcarbamoyladenylate synthase activity
Species: Xenopus laevis
Database: Gene Ontology annotations
Description: Catalysis of the reaction: L-threonine + hydrogencarbonate + ATP = L-threonylcarbamoyladenylate + diphosphate + H2O.
Identifier: GO:0061710
Parent terms: is a nucleotidyltransferase activity
Aspect: molecular function
Evidence codes: IEA electronic annotation

Genes annotated directly (3):
- satpb.L (succinate-acetate transporter protein gene b L homeolog): enables, IEA
- yrdc.L (yrdC N6-threonylcarbamoyltransferase domain containing L homeolog): enables, IEA
- yrdc.S (yrdC N6-threonylcarbamoyltransferase domain containing S homeolog): enables, IEA
